Organism: Sus scrofa
Source: Gene Ontology annotations
Aspect: molecular function
Evidence codes: IBA biological aspect of ancestor; IEA electronic annotation

Genes annotated directly (3):
- ACAT1 (acetyl-CoA acetyltransferase 1): enables, IEA
- SOAT1: enables, IEA; IBA
- SOAT2: enables, IEA; IBA

GO term: cholesterol O-acyltransferase activity
Catalysis of the reaction: acyl-CoA + cholesterol = a cholesterol ester + CoA.
Identifier: GO:0034736
Synonyms: acylcoenzyme A:cholesterol O-acyltransferase activity
Parent terms: is a sterol O-acyltransferase activity
